Organism: Homo sapiens
Source: Biocyc, Enrichment Map gene sets

Genes (4):
CDA, TYMP, UPP1, UPP2

Pathway: pyrimidine deoxyribonucleosides degradation
Identifier: PWY-7181
